# Ikzf1

Organism: Mus musculus
Source: miEAA, TransmiR Transcription factors precursor

microRNAs (499):
mmu-let-7f-2, mmu-let-7g, mmu-let-7i, mmu-mir-101a, mmu-mir-101c, mmu-mir-103-1, mmu-mir-103-2, mmu-mir-106a, mmu-mir-106b, mmu-mir-107, mmu-mir-1190, mmu-mir-1192, mmu-mir-1198, mmu-mir-12178, mmu-mir-12180, mmu-mir-12181, mmu-mir-12186, mmu-mir-12187, mmu-mir-12188, mmu-mir-12191, mmu-mir-12192, mmu-mir-12193, mmu-mir-12197, mmu-mir-12201, mmu-mir-12202,
mmu-mir-124-1, mmu-mir-1249, mmu-mir-126a, mmu-mir-1271, mmu-mir-128-1, mmu-mir-128-2, mmu-mir-129-2, mmu-mir-1291, mmu-mir-1306, mmu-mir-135b, mmu-mir-139, mmu-mir-142a, mmu-mir-146b, mmu-mir-148b, mmu-mir-151, mmu-mir-155, mmu-mir-15a, mmu-mir-15b, mmu-mir-16-1, mmu-mir-16-2, mmu-mir-1668, mmu-mir-17, mmu-mir-181a-1, mmu-mir-181a-2, mmu-mir-181b-1,
mmu-mir-181b-2, mmu-mir-182, mmu-mir-1839, mmu-mir-1843a, mmu-mir-1843b, mmu-mir-185, mmu-mir-186, mmu-mir-188, mmu-mir-1893, mmu-mir-1894, mmu-mir-1896, mmu-mir-1898, mmu-mir-18a, mmu-mir-18b, mmu-mir-1902, mmu-mir-1904, mmu-mir-1905, mmu-mir-1907, mmu-mir-191, mmu-mir-1927, mmu-mir-1929, mmu-mir-1930, mmu-mir-1931, mmu-mir-1932, mmu-mir-1933,
mmu-mir-1934, mmu-mir-1936, mmu-mir-1938, mmu-mir-193b, mmu-mir-1945, mmu-mir-1946b, mmu-mir-1948, mmu-mir-1949, mmu-mir-1950, mmu-mir-1951, mmu-mir-1955, mmu-mir-1956, mmu-mir-1958, mmu-mir-195a, mmu-mir-1960, mmu-mir-1964, mmu-mir-1966, mmu-mir-1967, mmu-mir-1970b, mmu-mir-1970c, mmu-mir-1981, mmu-mir-19a, mmu-mir-19b-1, mmu-mir-19b-2, mmu-mir-1b,
mmu-mir-203, mmu-mir-207, mmu-mir-20a, mmu-mir-20b, mmu-mir-210, mmu-mir-21a, mmu-mir-22, mmu-mir-23a, mmu-mir-23b, mmu-mir-24-1, mmu-mir-24-2, mmu-mir-25, mmu-mir-26a-2, mmu-mir-26b, mmu-mir-27a, mmu-mir-27b, mmu-mir-2861, mmu-mir-28a, mmu-mir-29b-2, mmu-mir-29c, mmu-mir-301a, mmu-mir-3061, mmu-mir-3062, mmu-mir-3064, mmu-mir-3065,
mmu-mir-3066, mmu-mir-3068, mmu-mir-3069, mmu-mir-3074-2, mmu-mir-3075, mmu-mir-3077, mmu-mir-3078, mmu-mir-3083, mmu-mir-3083b, mmu-mir-3084-1, mmu-mir-3084-2, mmu-mir-3086, mmu-mir-3091, mmu-mir-3094, mmu-mir-3095, mmu-mir-3098, mmu-mir-30c-1, mmu-mir-30e, mmu-mir-3100, mmu-mir-3101, mmu-mir-3102, mmu-mir-3103, mmu-mir-3112, mmu-mir-3113, mmu-mir-320,
mmu-mir-322, mmu-mir-326, mmu-mir-33, mmu-mir-330, mmu-mir-339, mmu-mir-340, mmu-mir-342, mmu-mir-343, mmu-mir-3473d, mmu-mir-3473e, mmu-mir-3473f, mmu-mir-3473g, mmu-mir-3474, mmu-mir-351, mmu-mir-3569, mmu-mir-3572, mmu-mir-3618, mmu-mir-362, mmu-mir-3620, mmu-mir-363, mmu-mir-378a, mmu-mir-3960, mmu-mir-3968, mmu-mir-3971, mmu-mir-423,
mmu-mir-425, mmu-mir-449a, mmu-mir-449b, mmu-mir-449c, mmu-mir-466q, mmu-mir-484, mmu-mir-491, mmu-mir-497a, mmu-mir-497b, mmu-mir-500, mmu-mir-501, mmu-mir-503, mmu-mir-504, mmu-mir-5046, mmu-mir-505, mmu-mir-5098, mmu-mir-5100, mmu-mir-5101, mmu-mir-5103, mmu-mir-5104, mmu-mir-5104b, mmu-mir-5107, mmu-mir-5112, mmu-mir-5113, mmu-mir-5114,
mmu-mir-5116, mmu-mir-5120, mmu-mir-5121, mmu-mir-5122, mmu-mir-5123, mmu-mir-5125, mmu-mir-5129, mmu-mir-5130, mmu-mir-5131, mmu-mir-5132, mmu-mir-5133, mmu-mir-5134, mmu-mir-5135, mmu-mir-5136, mmu-mir-532, mmu-mir-546, mmu-mir-5615-1, mmu-mir-5618, mmu-mir-5619, mmu-mir-5620, mmu-mir-5621, mmu-mir-5622, mmu-mir-5623, mmu-mir-5624, mmu-mir-5627,
mmu-mir-568, mmu-mir-592, mmu-mir-6236, mmu-mir-6335, mmu-mir-6345, mmu-mir-6359, mmu-mir-6367, mmu-mir-6368, mmu-mir-6371, mmu-mir-6374, mmu-mir-6387, mmu-mir-6399, mmu-mir-6400, mmu-mir-6403, mmu-mir-6407, mmu-mir-6409, mmu-mir-6418, mmu-mir-6516, mmu-mir-652, mmu-mir-6537, mmu-mir-6541, mmu-mir-6546, mmu-mir-664, mmu-mir-671, mmu-mir-674,
mmu-mir-6769b, mmu-mir-681, mmu-mir-684-2, mmu-mir-687, mmu-mir-688, mmu-mir-6896, mmu-mir-6897, mmu-mir-6898, mmu-mir-6899, mmu-mir-6900, mmu-mir-6902, mmu-mir-6904, mmu-mir-6905, mmu-mir-6907, mmu-mir-6908, mmu-mir-6911, mmu-mir-6912, mmu-mir-6913, mmu-mir-6916, mmu-mir-6917, mmu-mir-6918, mmu-mir-6919, mmu-mir-692-1, mmu-mir-6920, mmu-mir-6921,
mmu-mir-6922, mmu-mir-6924, mmu-mir-6925, mmu-mir-6926, mmu-mir-6928, mmu-mir-6929, mmu-mir-693, mmu-mir-6930, mmu-mir-6931, mmu-mir-6932, mmu-mir-6933, mmu-mir-6934, mmu-mir-6936, mmu-mir-6937, mmu-mir-6939, mmu-mir-6941, mmu-mir-6943, mmu-mir-6944, mmu-mir-6946, mmu-mir-6947, mmu-mir-6948, mmu-mir-695, mmu-mir-6950, mmu-mir-6951, mmu-mir-6952,
mmu-mir-6953, mmu-mir-6954, mmu-mir-6955, mmu-mir-6956, mmu-mir-6957, mmu-mir-6958, mmu-mir-6959, mmu-mir-6960, mmu-mir-6961, mmu-mir-6964, mmu-mir-6965, mmu-mir-6966, mmu-mir-6967-1, mmu-mir-6967-2, mmu-mir-6968, mmu-mir-697, mmu-mir-6970, mmu-mir-6971, mmu-mir-6974, mmu-mir-6975, mmu-mir-6976, mmu-mir-6977, mmu-mir-6978, mmu-mir-6979, mmu-mir-698,
mmu-mir-6982, mmu-mir-6984, mmu-mir-6987, mmu-mir-6988, mmu-mir-6989, mmu-mir-6990, mmu-mir-6992, mmu-mir-6993, mmu-mir-6994, mmu-mir-6996, mmu-mir-6997, mmu-mir-6998, mmu-mir-6999, mmu-mir-700, mmu-mir-7000, mmu-mir-7001, mmu-mir-7002, mmu-mir-7003, mmu-mir-7005, mmu-mir-7008, mmu-mir-7009, mmu-mir-701, mmu-mir-7011, mmu-mir-7012, mmu-mir-7013,
mmu-mir-7015, mmu-mir-7016, mmu-mir-7019, mmu-mir-702, mmu-mir-7021, mmu-mir-7022, mmu-mir-7023, mmu-mir-7024, mmu-mir-7026, mmu-mir-7028, mmu-mir-7030, mmu-mir-7032, mmu-mir-7033, mmu-mir-7034, mmu-mir-7035, mmu-mir-7036a, mmu-mir-7036b, mmu-mir-7037, mmu-mir-7038, mmu-mir-704, mmu-mir-7040, mmu-mir-7042, mmu-mir-7043, mmu-mir-7045, mmu-mir-7046,
mmu-mir-7048, mmu-mir-7049, mmu-mir-7050, mmu-mir-7051, mmu-mir-7052, mmu-mir-7053, mmu-mir-7054, mmu-mir-7055, mmu-mir-7058, mmu-mir-7059, mmu-mir-706, mmu-mir-7060, mmu-mir-7061, mmu-mir-7063, mmu-mir-7064, mmu-mir-7067, mmu-mir-7068, mmu-mir-7069, mmu-mir-7071, mmu-mir-7073, mmu-mir-7075, mmu-mir-7077, mmu-mir-7078, mmu-mir-7080, mmu-mir-7081,
mmu-mir-7082, mmu-mir-7085, mmu-mir-7086, mmu-mir-7087, mmu-mir-7088, mmu-mir-7089, mmu-mir-709, mmu-mir-7090, mmu-mir-7091, mmu-mir-7092, mmu-mir-7094-1, mmu-mir-7094-2, mmu-mir-7115, mmu-mir-7116, mmu-mir-7118, mmu-mir-7119, mmu-mir-713, mmu-mir-718, mmu-mir-719, mmu-mir-721, mmu-mir-7212, mmu-mir-7219, mmu-mir-7220, mmu-mir-7223, mmu-mir-7224,
mmu-mir-7225, mmu-mir-7227, mmu-mir-7231, mmu-mir-7235, mmu-mir-7237, mmu-mir-744, mmu-mir-7578, mmu-mir-760, mmu-mir-761, mmu-mir-762, mmu-mir-7646, mmu-mir-7647, mmu-mir-7648, mmu-mir-7650, mmu-mir-7651, mmu-mir-7653, mmu-mir-7654, mmu-mir-7655, mmu-mir-7656, mmu-mir-7658, mmu-mir-7661, mmu-mir-7662, mmu-mir-7663, mmu-mir-7665, mmu-mir-7666,
mmu-mir-7669, mmu-mir-7670, mmu-mir-7671, mmu-mir-7672, mmu-mir-7674, mmu-mir-7675, mmu-mir-7676-1, mmu-mir-7676-2, mmu-mir-7677, mmu-mir-7679, mmu-mir-7682, mmu-mir-7683, mmu-mir-7687, mmu-mir-7a-1, mmu-mir-7b, mmu-mir-8092, mmu-mir-8093, mmu-mir-8094, mmu-mir-8095, mmu-mir-8097, mmu-mir-8098, mmu-mir-8099-1, mmu-mir-8101, mmu-mir-8102, mmu-mir-8103,
mmu-mir-8104, mmu-mir-8105, mmu-mir-8106, mmu-mir-8107, mmu-mir-8108, mmu-mir-8111, mmu-mir-8112, mmu-mir-8113, mmu-mir-8114, mmu-mir-8115, mmu-mir-8116, mmu-mir-8118, mmu-mir-8119, mmu-mir-8120, mmu-mir-872, mmu-mir-877, mmu-mir-879, mmu-mir-9-3, mmu-mir-92a-1, mmu-mir-92a-2, mmu-mir-92b, mmu-mir-93, mmu-mir-9769, mmu-mir-98
